WAY-314670
Homo sapiens, Probes & Drugs

Targets (14):
- ALDH1A1 (aldehyde dehydrogenase 1 family member A1): biochemical pActivity 4.4
- APBA1 (amyloid beta precursor protein binding family A member 1): biochemical pActivity 5.14
- CACNA1B (calcium voltage-gated channel subunit alpha1 B): biochemical pActivity 5.14
- ERVW-1 (endogenous retrovirus group W member 1, envelope): biochemical pActivity 4.94
- FFP: biochemical pActivity 4.45
- KDM4E (lysine demethylase 4E): biochemical pActivity 4.7
- KMT2A (lysine methyltransferase 2A): biochemical pActivity 4.85
- L3MBTL1 (L3MBTL histone methyl-lysine binding protein 1): biochemical pActivity 4.4
- M1AAP: biochemical pActivity 5.01
- MAPT (microtubule associated protein tau): biochemical pActivity 5.07
- MCL1 (MCL1 apoptosis regulator, BCL2 family member): biochemical pActivity 5.25
- MEN1 (menin 1): biochemical pActivity 4.85
- POLB (DNA polymerase beta): biochemical pActivity 4.0
- TDP1 (tyrosyl-DNA phosphodiesterase 1): biochemical pActivity 4.1
